Organism: Rattus norvegicus
Source: miEAA, GO Annotations indirect mature

microRNAs (1):
rno-miR-290

microRNA set: cellular response to granulocyte macrophage colony-stimulating factor stimulus (GO:0097011)
